climbing fiber
Canis lupus familiaris, Gene Ontology annotations

The axon of inferior olive neuron that projects to the cerebellar cortex, largely via the inferior cerebellar peduncle. They range in diameter from 1-3 um and are myelinated until they enter the granule cell layer. They give off collaterals to the deep cerebellar nuclei. They synapse extensively with the dendrites of Purkinje cells in the molecular layer, where each fiber branches repeatedly to climb along the Purkinje cell dendritic tree. Each Purkinje cell is innervated by only a single climbing fiber.

Identifier: GO:0044301
Synonyms: climbing fibre
Parent terms: is a axon
Aspect: cellular component
Evidence codes: IEA electronic annotation

Genes annotated directly (2):
- C1QL1 (complement C1q like 1): located in, IEA
- DAB2IP (DAB2 interacting protein): located in, IEA
